Gene list: abnormal tibialis anterior weight
Species: Mus musculus (genes given as human orthologs)
Database: Harmonizome dataset MPO Gene-Phenotype Associations
Description: anomaly in the weight of the muscle of the shin that is responsible for dorsiflexion and inversion of the foot (Mammalian Phenotype Ontology, MP_0020166)
Link: http://www.informatics.jax.org/searches/Phat.cgi?id=MP:0020166
Set type: phenotype
Association: gene-phenotype associations from phenotyping studies of knockout mice
Measurement: association by various assays depending on phenotype

Genes (7):
- GARS1 (glycyl-tRNA synthetase 1)
- H6PD (hexose-6-phosphate dehydrogenase/glucose 1-dehydrogenase)
- IGFBP3 (insulin like growth factor binding protein 3)
- MMP9 (matrix metallopeptidase 9)
- MTM1 (myotubularin 1)
- SELENON (selenoprotein N)
- SGCB (sarcoglycan beta)
